GO term: clathrin-coated vesicle membrane
Species: Drosophila melanogaster
Database: Gene Ontology annotations
Description: The lipid bilayer surrounding a clathrin-coated vesicle.
Identifier: GO:0030665
Parent terms: is a coated vesicle membrane; part of clathrin-coated vesicle
Child terms with annotated genes: trans-Golgi network transport vesicle membrane (11); clathrin vesicle coat (15); clathrin-coated endocytic vesicle membrane (7)
Aspect: cellular component
Evidence codes: IEA electronic annotation

Genes annotated directly: located in, IEA (4):
AP-1mu, rb, g, yl

Further genes annotated to more specific terms (15):
AP-1gamma, AP-2alpha, AP-1-2beta, AP-2sigma, lqfR, lqf, Clc, stnB, VAChT, AP-1sigma, AP-2mu, BicD, Afti, Chc, CG9132
